# mesothoracic tibial spur bristle

Organism: Drosophila melanogaster
Source: FlyBase phenotype annotations (phenotypic class, or the anatomical structure affected)

Short, thick and peg-shaped bracted bristle that surrounds the mesothoracic tibial apical bristle. There are 4 or 5 of these.

Genes whose perturbation gives this phenotype (1):
- hth (homothorax): hth<Meis1-P2> (ectopic, somatic clone) PMID:11520984

Identifier: FBbt:00004389
Parent terms: is a macrochaeta; is a mesothoracic leg mechanosensory bristle; part of mesothoracic tibia
